Organism: Rattus norvegicus
Source: NCI-Nature Pathway Interaction Database, Enrichment Map gene sets
Note: members projected from human orthologs

Genes (25):
- Bmpr2 (bone morphogenetic protein receptor type 2)
- Cav1 (caveolin 1)
- Acvrl1 (activin A receptor like type 1)
- Csnk2b (casein kinase 2 beta)
- Acvr2a (activin A receptor type 2A)
- Acvr1 (activin A receptor type 1)
- Gdf2 (growth differentiation factor 2)
- Id1 (inhibitor of DNA binding 1)
- Smad5 (SMAD family member 5)
- Smad4 (SMAD family member 4)
- Tlx2 (T-cell leukemia homeobox 2)
- Smad1 (SMAD family member 1)
- Tgfb1 (transforming growth factor, beta 1)
- Mapk3 (mitogen activated protein kinase 3)
- Fkbp1a (FKBP prolyl isomerase 1A)
- Tgfbr2 (transforming growth factor, beta receptor 2)
- Arrb2 (arrestin, beta 2)
- Tgfbr1 (transforming growth factor, beta receptor 1)
- Inhba (inhibin subunit beta A)
- Smad9 (SMAD family member 9)
- Mapk1 (mitogen activated protein kinase 1)
- Tgfb3 (transforming growth factor, beta 3)
- Smad7 (SMAD family member 7)
- Acvr2b (activin A receptor type 2B)
- Ppp1ca (protein phosphatase 1 catalytic subunit alpha)

Pathway: ALK1 signaling events
